Embryo Cyst MP:0014019
Mus musculus, Enrichr library MGI Mammalian Phenotype Level 4 2024

Set type: genes associated with a phenotype
Resource: http://www.informatics.jax.org/

Genes (10):
Adamts3, Chst11, Chtop, Cmip, Col4a2, Psph, Rala, Sh3pxd2a, Slc20a2, Slc25a20
